Set: parkinsonism
Species: Homo sapiens
Database: Harmonizome dataset GeneRIF Biological Term Annotations
Description: Characteristic neurologic anomaly resulting form degeneration of dopamine-generating cells in the substantia nigra, a region of the midbrain, characterized clinically by shaking, rigidity, slowness of movement and difficulty with walking and gait. (Human Phenotype Ontology, HP_0001300)
Set type: biological term
Association: gene-biological term associations from literature-supported statements describing functions of genes
Measurement: association by literature curation

Genes (50):
PACRG ZFYVE26 SYNJ1 SLC30A10 EIF4G1 ATXN3 PRNP SPR FMR1 PSEN1 TNF HTR2C PANK2 ZFPM2 C9orf72 APP RGS2 FBXO7 POLG ATP13A2 ATXN8OS MECP2 PARK7 MT-TI LRRK2
NOTCH3 PINK1 GCH1 CHAT SCN9A SNCA PPP2R2B SEPTIN5 PLA2G6 ATXN2 TBP ATP1A3 DNAJC6 TWNK ACMSD GBA1 MAPT PRKN SPG11 ATP1A2 TARDBP CSF1R DSC3 NEFL GRN
